# response to alcohol

Organism: Homo sapiens
Source: Harmonizome dataset GO Biological Process Annotations 2025
Set type: biological process
Association: gene-biological process associations from curated gene annotations
Measurement: association by literature curation

Any process that results in a change in state or activity of a cell or an organism (in terms of movement, secretion, enzyme production, gene expression, etc.) as a result of an alcohol stimulus. (Gene Ontology, GO_0097305)

Genes (33):
ABCA2, ADH7, CCL19, CCL21, CCL3, CCR5, CCR7, CHRNB2, CSN1S1, DRD3, GHR, GLRA1, GNAI1, GNAQ, GNAS, GOT2, GPRIN1, GRIN2A, GRIN2B, GRIN3A, PMVK, PTGER1, PTGER4, SDF4, SLIT2,
SLIT3, SMAD2, SOD1, TGFB1, TGFBR1, TGFBR2, TGFBR3, TH

Link: http://amigo.geneontology.org/amigo/term/GO:0097305
